# PMC5364060-NIHMS808256-supplement-supp table1.xlsx-ES Pathway Up - Genes-TNFA Signaling VIA NFKB

Organism: Homo sapiens
Source: Enrichr library Rummagene signatures
Set type: gene sets mined from supplementary tables of open-access papers
Resource: https://rummagene.com/

Labelled up (52):
ATF3, BTG2, BTG3, CCL2, CDKN1A, CFLAR, CXCL1, CXCL11, CXCL2, CXCL3, DUSP2, DUSP4, EGR1, F2RL1, F3, FUT4, GCH1, HES1, IER2, IER3, IER5, IFNGR2, JUNB, KLF2, KLF6,
KLF9, LITAF, MAP3K8, NFAT5, NFE2L2, NFIL3, NFKB1, NFKB2, NINJ1, PDLIM5, PHLDA2, PLEK, PTGER4, PTPRE, RELA, RELB, SLC16A6, SMAD3, SOD2, SPSB1, SQSTM1, TNFAIP2, TNFSF9, TNIP1, TNIP2,
TRIP10, TUBB2A

Study: PMC5364060
